Organism: Macaca mulatta
Source: Gene Ontology annotations
Aspect: biological process
Evidence codes: IEA electronic annotation

Genes annotated directly (2):
- CD33 (CD33 molecule): involved in, IEA
- FN1 (fibronectin 1): involved in, IEA

GO term: negative regulation of monocyte activation
Any process that stops, prevents or reduces the frequency, rate or extent of monocyte activation.
Identifier: GO:0150102
Synonyms: repression of monocyte activation
Parent terms: is a negative regulation of leukocyte activation
Regulates: negatively regulates monocyte activation
